Organism: Rattus norvegicus
Source: Rat Genome Database disease ontology annotations
Evidence codes: ISO sequence orthology

Genes annotated directly (1):
- Kif14 (kinesin family member 14): ISO from OMIM; ISO from ClinVar PMID:25741868

Disease: primary autosomal recessive microcephaly 20
A primary autosomal recessive microcephaly that has material basis in homozygous or compound heterozygous mutation in the KIF14 gene on chromosome 1q31.
Identifier: DOID:0051031
Synonyms: MCPH20
Parent terms: is a autosomal recessive primary microcephaly
